T cell, Undefined, Undefined
Mus musculus, CellMarker 2.0

Cell Ontology: CL:0000084
Papers: Transfer learning between preclinical models and human tumors identifies a conserved NK cell activation signature in anti-CTLA-4 responsive tumors. Genome medicine 2021 (PMID 34376232) | Single-cell sequencing reveals antitumor characteristics of intratumoral immune cell in old mice. Journal for immunotherapy of cancer 2021 (PMID 34642245)
Tissue: Undefined
Condition: Undefined

Marker genes (9):
- Cd3e (CD3 antigen, epsilon polypeptide): experiment (PMID 34642245)
- Cd3g (CD3 antigen, gamma polypeptide): experiment (PMID 34376232)
- Plaur (plasminogen activator, urokinase receptor): experiment (PMID 34642245)
- Cd8b1 (CD8 subunit beta 1): experiment (PMID 34376232)
- Cd8a (CD8 subunit alpha): experiment (PMID 34376232)
- Cd3d (CD3 antigen, delta polypeptide): experiment (PMID 34642245)
- Dnajc2 (DnaJ heat shock protein family (Hsp40) member C2): reported as Zrf1; experiment (PMID 34642245)
- Tyrobp (TYRO protein tyrosine kinase binding protein): experiment (PMID 34642245)
- Cd4 (CD4 antigen): experiment (PMID 34376232)
